MP_TACHYPNEA
Mus musculus, MSigDB 2026.2.Mm, Mammalian Phenotype Ontology

rapid breathing

Exact source: MP:0005426

Members (13):
- Adgrf5 (adhesion G protein-coupled receptor F5)
- Braf (B-Raf proto-oncogene, serine/threonine kinase)
- Chd2 (chromodomain helicase DNA binding protein 2)
- Dnm1l (dynamin 1-like)
- Flnb (filamin, beta)
- Foxd1 (forkhead box D1)
- Ilf3 (interleukin enhancer binding factor 3)
- Lama2 (laminin, alpha 2)
- Lmna (lamin A)
- Mcrip1 (MAPK regulated corepressor interacting protein 1)
- Mecp2 (methyl CpG binding protein 2)
- Tlx3 (T cell leukemia, homeobox 3)
- Tpp1 (tripeptidyl peptidase I)
